Organism: Schizosaccharomyces pombe
Source: PomBase single-locus phenotype annotations

Genes whose perturbation gives this phenotype (1):
- clr4 (histone lysine H3-K9 methyltransferase (Suv39) Clr4): clr4delta (deletion, Other) PMID:25972440

Phenotype: increased histone H4-K16 acetylation at telomere during vegetative growth
A cellular process phenotype observed in the vegetative growth phase of the life cycle in which acetylation of lysine at position 16 of histone H4 in telomeric regions occurs to a greater extent than normal.
Identifier: FYPO:0005535
Parent terms: is a increased histone H4 acetylation during vegetative growth; is a increased histone H4-K16 acetylation during vegetative growth
